# Late-onset nephronophthisis ORPHA:93589

Organism: Homo sapiens
Source: Enrichr library Orphanet Augmented 2021
Set type: genes associated with a disease
Resource: http://www.orphadata.org/

Genes (103):
AAK1, ADAM32, ADAMTSL3, AGO3, ANKRD36, ANKRD36B, AP000769, ARIH1, ASB3, ASH1L, ASTN2, ATP9B, BLOC1S6, BLTP1, BMS1P1, CCDC122, CCDC144A, CCDC144BP, CFAP54, CFAP69, CHD2, CPLANE1, CROCCP3, CSPG4P12, EFHC1,
FAM227A, FAM228B, FAM241A, FBXL20, FSIP2, FTO, GK5, GPATCH2L, HERC2P9, HNRNPA1P54, HOOK3, INTU, KANSL1L, KIAA1328, KMT2A, KMT2C, KPNA5, LRCH3, LRIG2, MACF1, MAPKBP1, MBD5, MIPOL1, MON2, MORC4,
MYO9A, NBPF9, NEDD4, NFAT5, NKTR, NOPCHAP1, NPHP3, NPIPB4, ODF2L, PCDHGA8, PEAK1, PGM5P2, PHC3, REV3L, RPAP2, RUFY2, SFT2D2, SHPRH, SLC35E3, SMG1, SMG1P1, STARD9, SZT2, TAOK1, TBC1D32,
TBC1D8B, TMEM212, TMEM45A, TNRC6A, TNRC6B, TSC1, TTBK2, UBN2, USP34, VPS13B, VPS13D, VPS53, WDPCP, WTIP, XPNPEP3, ZBTB37, ZNF26, ZNF264, ZNF37BP, ZNF445, ZNF471, ZNF562, ZNF587, ZNF621, ZNF70,
ZNF814, ZNF891, ZSCAN30
